Gene set: regulation of mRNA stability (GO:0043488)
Species: Drosophila melanogaster
Database: FlyEnrichr library GO Biological Process GeneRIF Predicted zscore
Set type: genes predicted for the term from their co-expression with genes already linked to it

Genes (20):
- Cap-D2 (CAP-D2 condensin subunit)
- Cenp-C (Centromeric protein-C)
- Chro (Chromator)
- dx (deltex)
- Girdin (girdin)
- H (Hairless)
- hang (hangover)
- Ino80 (INO80 complex subunit)
- jumu (jumeau)
- Mi-2 (Mi-2)
- nito (spenito)
- Nup153 (Nucleoporin 153kD)
- Nup154 (Nucleoporin 154kD)
- Nup358 (Nucleoporin 358kD)
- pds5 (precocious dissociation of sisters 5)
- Polr2A (RNA polymerase II subunit A)
- pzg (putzig)
- Spc105R (Spc105-related)
- Sym (Symplekin)
- woc (without children)
